Organism: Rattus norvegicus
Source: Rat Genome Database Pathway Ontology annotations
Evidence codes: IEA electronic annotation

Genes annotated directly: IEA from KEGG (26):
- B3galt6 (Beta-1,3-galactosyltransferase 6)
- B3gat1 (beta-1,3-glucuronyltransferase 1)
- B3gat2 (beta-1,3-glucuronyltransferase 2)
- B3gat3 (beta-1,3-glucuronyltransferase 3)
- B4galt7 (beta-1,4-galactosyltransferase 7)
- Ext1 (exostosin glycosyltransferase 1)
- Ext2 (exostosin glycosyltransferase 2)
- Extl1 (exostosin-like glycosyltransferase 1)
- Extl2 (exostosin-like glycosyltransferase 2)
- Extl3 (exostosin-like glycosyltransferase 3)
- Glce (glucuronic acid epimerase)
- Hs2st1
- Hs3st1 (heparan sulfate-glucosamine 3-sulfotransferase 1)
- Hs3st2 (heparan sulfate-glucosamine 3-sulfotransferase 2)
- Hs3st3a1 (heparan sulfate-glucosamine 3-sulfotransferase 3A1)
- Hs3st3b1 (heparan sulfate-glucosamine 3-sulfotransferase 3B1)
- Hs3st5 (heparan sulfate-glucosamine 3-sulfotransferase 5)
- Hs6st1
- Hs6st2
- Hs6st3
- Ndst1 (N-deacetylase and N-sulfotransferase 1)
- Ndst2 (N-deacetylase and N-sulfotransferase 2)
- Ndst3 (N-deacetylase and N-sulfotransferase 3)
- Ndst4 (N-deacetylase and N-sulfotransferase 4)
- Xylt1 (xylosyltransferase 1)
- Xylt2 (xylosyltransferase 2)

Pathway: heparan sulfate biosynthetic pathway
Those metabolic reactions involved in the biosynthesis of heparan sulfate. Heparan sulfate is a glycosaminoglycan occurring in the cell membrane of most cells. It consists of repeating disaccharide units in specific linkage, each composed of a glucosamine residue linked to a uronic acid, either glucuronic acid or L-iduronic acid, which may be sulfated.
Identifier: PW:0000524
Parent terms: is a glycosaminoglycan biosynthetic pathway; is a heparan sulfate metabolic pathway
